Organism: Homo sapiens
Source: ChEA3 tissue library, osteoblast
Content: genes co-expressed with the factor in samples of this tissue

Co-expressed genes (300):
PDGFD, SCARA5, MMP7, ANGPT1, FMO2, LAMA2, HAND2, ANGPTL7, OR10AB1P, TIMP4, FMO1, CPM, SLPI, EXTL2P1, RP11-430A19.2, CYP4F27P, CIDEC, TMEM196, SSTR5, RP11-535I24.2, ALDH1A2, NCBP2L, ACKR1, RARRES2P2, CADM3,
AC226119.4, RP11-475C16.1, PTX3, CILP2, NEBL, VSNL1, CHRDL2, RXFP2, MMP13, CCL13, TSHR, RP11-18M17.1, OR7E87P, DSC3, SERPINF1, ROR2, SLCO6A1, CTXN3, HS3ST4, MTND5P32, HOXA13, ADRA2A, AC006335.2, RP11-529I21.2, FKBP5,
AKR1C3, KRT223P, STEAP4, CDH20, SLC16A12, FMO4, PPP1R1C, CDKN1C, SCUBE2, METTL21C, CLEC3B, MRPS21P3, CCND3P1, APOC4-APOC2, NR2F1, IMPA2, CTD-3107M8.2, FABP4, PDGFRL, RP11-293D9.2, RP11-153M7.1, OCA2, RP11-241I20.4, MME, ARHGAP6,
RP11-12M9.3, RBM46, RERG, RP11-566F5.1, PDZD2, CACNB2, AKR1C2, CILP, CMTM8, THBS4, SESN1, CCDC170, RAD51AP2, CCDC192, PTGFR, CYP4F62P, CSRNP3, SNX18P27, RP11-350D17.3, RPS7P8, TSPAN8, AC008155.2, HR, CORIN, SLC7A10,
ZNF402P, RP11-467L19.8, C11orf86, DSC2, SLC44A1, RPS23P2, RP3-514P16.1, RP11-483K5.2, NEFL, GCLC, OFD1P2Y, C4B, CHI3L1, PPIAP25, AKR1C8, KIZ, PRAC1, KCNE3, OR5P4P, RP11-356C4.6, STIM1, MRO, RP3-435K13.1, PCDHGB6, KDR,
RASL10B, C15orf61, ADAMTSL2, GPX3, ST13P12, HMGB1P11, MORF4L1P5, CFH, KCNK1, CASP5, AGTR1, ATP4B, ABCB11, GPM6B, SVEP1, PAPLN, ACSL1, ANGPTL2, SCRG1, WASF3, FOXO3, TSC22D3, TPM3P8, LRRTM3, AC066615.1,
GRM4, ELANE, RP11-368J22.2, MDGA2, CERS6, BAGE2, TAS2R2, CA8, CLEC14A, HNRNPA1P30, OPN3, IL1R2, RP11-810P12.1, CFHR1, RP11-211G3.2, KLRC4-KLRK1, SLC2A9, SEMA3E, AK2P2, KLF5, FAM20A, FAR2P1, CPEB3, AC007560.1, HOXD11,
HOXA10, CTDSPL, FSTL5, C6, CST3, INSL5, HOXA11, SLC8B1, AC005822.1, MAP2K5, ZHX3, FKBP4P1, KLF2P1, RP11-159H20.3, SOX13, SPOCK2, HSPA2, CDIPT, RP11-136F16.2, TMEM240, GSTO3P, PCBP3, TLE6, SYN2, MAP2K6,
EFEMP1, ART1, AC004692.5, SULT1E1, TMEM204, ZCCHC24, GCOM1, TRDC, MFAP4, KLF15, PTPRD, RPL7AP31, MTUS1, GLI3, PCDHB5, RP11-1H15.1, BUD13P1, DENND10P1, TNFRSF1A, RHOXF1, DAP3P1, MKX, GALNTL5, COL8A1, EXOC5P1,
TLR4, IKZF2, RP11-130L8.3, CBR4, DUSP23, IP6K3, RP11-557J10.3, TSPAN32, AZI2, PCDHAC2, LOC100421166, STON1, STMN2, PER1, MXD4, TBL1X, BRINP1, ZDHHC3, URB1, PCDHGA3, CD302, VN1R5, HINT1P1, CCDC85A, ADARB1,
IGFBP2, PNRC1, PTGER2, TRIL, ATP8B4, HMGN2P15, NXPE2P1, RIN2, RP11-451M19.2, EEF2, CCDC69, REPS2, MYZAP, RP4-791C19.1, RPL6P25, FAR2P2, FAAHP1, IL1R1, MS4A5, AZU1, PPARG, PNMA8B, MTMR10, ARHGAP26, RP11-514O12.4,
VDAC1P5, CTD-2313J17.3, PILRA, COL11A1, GPR88, SCNN1A, CTD-2262B20.1, CDC42EP5, PC, SCX, ELOVL3, COL9A3, RP4-559A3.7, RBMXP4, IL20RB, EPHB3, RPL19P13, MYL3, U82695.5, CAT, TBX19, MAOB, PRG4, ANTXR2, RP11-267D19.2

Transcription factor: FOXO1 (forkhead box O1)
